Paget disease of bone 3
Drosophila melanogaster, Alliance of Genome Resources disease annotations

A Paget's disease of bone that has material basis in heterozygous mutation in the SQSTM1 gene on chromosome 5q35.

Identifier: DOID:0081366
Synonyms: Paget's disease of bone 3; PDB3
Parent terms: is a autosomal dominant disease; is a Paget disease of bone
Evidence codes: IEA electronic annotation

Associated genes (1):
- ref(2)P (refractory to sigma P): implicated via orthology, IEA based on SQSTM1 (Hsa)
